Transcription factor: POU2F1 (POU class 2 homeobox 1)
Species: Homo sapiens
Database: ChEA3 tissue library, innate immunity
Content: genes co-expressed with the factor in samples of this tissue

Co-expressed genes (300):
UBN2 SETD5 NF1 CLASP1 ZKSCAN1 BOD1L1 NSD3 RSBN1 ZNF292 ATRX RSF1 OGA ZC3H6 CHD7 KDM5B KMT2A NUDT3 CEP97 MIB1 TOP2B TMEM170A ZBTB18 TNKS AKAP9 KLF7
TTBK2 CLASP2 PRRC2B ZRANB1 KAT6B TMOD2 ZMYM4 FER SMC3 ZC3H13 PHF14 PRKCI RNF144A ARHGAP21 FBXO11 NFIA DDX6 KIAA1958 TTC3 CDKN1B FOXK1 RFX3 MAGI1 SOCS7 UBE3A
DACH1 PGAP1 PTBP2 NADK2 KCTD3 SMARCC2 CREBZF KRAS GAB1 NAP1L1 ZMYM2 NOVA1 SOX11 NLGN3 ABI2 AKT3 MAGI3 GRIA4 KIF21A MAP4K4 GOLGA6L9 TP53BP1 PAK3 HACE1 NFIB
PTPN11 SCD5 CASK RUNX1T1 DLG2 ANKRD26 SRGAP3 ZNF445 CASC3 ZNF711 CHL1 FAT3 TCF20 ARHGAP35 WDR27 CACHD1 GRIA3 STOX2 ARK2C CEP290 ADGRA3 NBEA PLCB1 GRIA2 RUFY3
NKAPD1 FNBP1L LSM14A ZNF608 NOL4 HMGN1 WNK3 PM20D2 ZIC1 TMEM178B STK39 RP11-382A20.3 IRX2 SPTBN1 ROBO2 MN1 NR2F2 CACNA2D1 DCX CTNND2 KIF3A SCN3A SOX4 WNK2 PPFIA2
ANKRD50 SNAP91 ZFYVE9 GPM6B KIAA1549L ADGRB3 NUCKS1 NPAS3 MSL1 NEO1 PDS5B CSRNP3 VANGL2 IGSF3 ADAM22 RFX4 SLC25A36 RBFOX2 ASXL3 ADGRL3 ZIC3 MTURN PCYT1B MAP2 LRRC7
PTPRD FIGN TPR MAP6 NSD2 GSK3B POU4F1 GNG2 SOX9 GPR161 RCN2 SEMA6A TCAF1 NAPB NEGR1 NREP CASD1 DYNC1LI2 CXXC4 MAPK10 KIAA1549 SCHIP1 EBF2 PAX3 KBTBD11
SACS C2orf72 MYEF2 ARHGEF9 DCLK2 ZNF532 POU3F4 PPP1R9A POU3F2 ST8SIA1 RAB3C DDAH1 IGF1R TMEFF1 SERTAD4 QKI TMTC4 ZNF536 KIAA0408 NRXN1 CLVS2 EBF3 LRRC4C SCN3B MBOAT2
SLC35F1 TOX3 PSIP1 PFN2 RBFOX1 CXADR FZD3 MYT1L PEG3 GPM6A ZNF638 TMEM47 STXBP5L LRCH2 RP3-403A15.5 ELAVL2 ERC1 SOX1 CDK5R1 GRIN2B ARL10 GRIA1 ATCAY ABAT SORBS1
PPP2R5E AFDN NRG3 MXI1 DLG5 KIF5C FSTL5 AUTS2 DRP2 GPSM2 FAM171A1 KIF1B ROBO1 ZNF606 RABGAP1 MIR9-1HG FIBIN TUBB2B CBX5 MEGF10 UNC5C YLPM1 WNT3 SCAMP1 PLCH1
DCLK1 BASP1 TMTC2 ANK2 RCOR2 CRISPLD1 USP31 DPP10 MAGI2 NOS1AP CD24 ADCYAP1R1 SDK1 IRS1 PIK3R3 GOLGA2P10 CDH2 THSD7A TJP1 GLI3 UNC5D PHF3 DPYSL3 ARFGEF3 SENP2
HTATSF1 CNTN4 NAP1L3 GAREM1 B3GALNT1 PNMA2 DHX40 PREPL MARCHF6 DZIP1 USP22 BEX1 PDZRN3 NUDT11 GREB1L TMEM35A KIF26B ADCY1 EGLN1 PIP4K2B JAM2 ZFHX4 TRIM2 NCAM2 LRP2
